Organism: Homo sapiens
Source: miEAA, miRWalk GO mature

microRNAs (80):
- hsa-let-7b-5p
- hsa-let-7c-5p
- hsa-let-7d-5p
- hsa-let-7e-5p
- hsa-miR-1-3p
- hsa-miR-103a-3p
- hsa-miR-106a-5p
- hsa-miR-106b-3p
- hsa-miR-10a-5p
- hsa-miR-1180-3p
- hsa-miR-1224-5p
- hsa-miR-1226-3p
- hsa-miR-1229-3p
- hsa-miR-124-3p
- hsa-miR-125a-3p
- hsa-miR-125a-5p
- hsa-miR-126-3p
- hsa-miR-1260b
- hsa-miR-128-3p
- hsa-miR-129-1-3p
- hsa-miR-132-3p
- hsa-miR-135a-5p
- hsa-miR-138-5p
- hsa-miR-145-5p
- hsa-miR-148a-3p
- hsa-miR-148b-3p
- hsa-miR-152-3p
- hsa-miR-155-5p
- hsa-miR-15b-5p
- hsa-miR-16-5p
- hsa-miR-17-5p
- hsa-miR-181a-5p
- hsa-miR-181b-5p
- hsa-miR-181c-5p
- hsa-miR-181d-5p
- hsa-miR-183-5p
- hsa-miR-184
- hsa-miR-186-5p
- hsa-miR-18a-3p
- hsa-miR-18a-5p
- hsa-miR-1914-5p
- hsa-miR-192-5p
- hsa-miR-193a-3p
- hsa-miR-195-5p
- hsa-miR-196b-5p
- hsa-miR-205-5p
- hsa-miR-20a-5p
- hsa-miR-21-5p
- hsa-miR-215-5p
- hsa-miR-217-5p
- hsa-miR-222-3p
- hsa-miR-223-3p
- hsa-miR-23a-3p
- hsa-miR-23b-3p
- hsa-miR-26b-5p
- hsa-miR-27b-3p
- hsa-miR-296-3p
- hsa-miR-29a-3p
- hsa-miR-29b-3p
- hsa-miR-30a-5p
- hsa-miR-30c-2-3p
- hsa-miR-30c-5p
- hsa-miR-324-3p
- hsa-miR-324-5p
- hsa-miR-326
- hsa-miR-335-5p
- hsa-miR-33a-5p
- hsa-miR-34a-5p
- hsa-miR-375-3p
- hsa-miR-423-5p
- hsa-miR-484
- hsa-miR-615-3p
- hsa-miR-671-5p
- hsa-miR-7-5p
- hsa-miR-744-5p
- hsa-miR-877-3p
- hsa-miR-877-5p
- hsa-miR-92b-3p
- hsa-miR-93-3p
- hsa-miR-96-5p

microRNA set: GO0042169 sh2 domain binding
